# sensitive to protein kinase inhibitor

Organism: Schizosaccharomyces pombe
Source: PomBase single-locus phenotype annotations

A phenotype observed in the vegetative growth phase of the life cycle in which cells show increased sensitivity to a protein kinase inhibitor. Cells stop growing (and may die) at a concentration of a protein kinase inhibitor that allows wild type cells to grow.

Genes whose perturbation gives this phenotype (2):
- cka1 (serine/threonine protein kinase Cka1): orb5-as9 (amino_acid_mutation, Not assayed or wild type, cell growth assay) PMID:23986474; orb5-as1 (amino_acid_mutation, Not assayed or wild type, cell growth assay) PMID:23986474; orb5-as2 (amino_acid_mutation, Not assayed or wild type, cell growth assay) PMID:23986474; 1 more
- plo1 (Polo kinase Plo1): plo1-as8 (amino_acid_mutation, Not assayed or wild type, cell growth assay) PMID:23986474; plo1-as3 (amino_acid_mutation, Not assayed or wild type, cell growth assay) PMID:23986474; plo1-as1 (amino_acid_mutation, Not assayed or wild type, cell growth assay) PMID:23986474; 1 more

Identifier: FYPO:0001696
Synonyms: hypersensitive to protein kinase inhibitor; sensitive to protein kinase inhibitor during vegetative growth
Parent terms: is a increased sensitivity to chemical during vegetative growth
